Phenotype: long-term habituation phenotype
Species: Caenorhabditis elegans
Database: WormBase phenotype annotations
Description: Any variation in the decrease in a behavioral response to a repeated stimulus compared to control, over the long term. Long-term memory is memory that lasts for hours to days after the learning (training) event(s).
Identifier: WBPhenotype:0002599
Synonyms: long-term habituation abnormal; long-term habituation variant
Parent terms: is a habituation variant
Child terms with annotated genes: long term plate tap habituation variant (1)

Genes whose perturbation gives this phenotype (2):
- crh-1 (CREB homolog crh-1): (allele) WBPaper00041586
- glr-1 (Glutamate receptor 1): (allele) WBPaper00041586
